Organism: Nakaseomyces glabratus CBS 138
Source: Gene Ontology annotations
Aspect: biological process
Evidence codes: IEA electronic annotation

Genes annotated directly (1):
- CAGL0I07249g: acts upstream of or within, IEA

Further genes annotated to more specific terms (15):
CAGL0M05357g, CAGL0G08822g, CAGL0F05269g, CAGL0M11396g, CAGL0C00517g, CAGL0M10153g, ROM2, CBK1, CAGL0M11968g, CAGL0G04895g, CAGL0K12606g, RHO1, CAGL0M09361g, CKA2, RAS1

GO term: regulation of cell shape
Any process that modulates the surface configuration of a cell.
Identifier: GO:0008360
Parent terms: is a regulation of cell morphogenesis; is a regulation of biological quality
Child terms with annotated genes: regulation of direction of cell growth (2); establishment or maintenance of cell polarity regulating cell shape (7); regulation of establishment or maintenance of cell polarity regulating cell shape (8)
